Organism: Nakaseomyces glabratus CBS 138
Source: Gene Ontology annotations
Aspect: biological process
Evidence codes: IEA electronic annotation

Genes annotated directly (1):
- CAGL0M05159g: acts upstream of or within, IEA

GO term: U2 snRNA 3'-end processing
Any process involved in forming the mature 3' end of a U2 snRNA molecule.
Identifier: GO:0034474
Synonyms: U2 snRNA 3' end processing
Parent terms: is a snRNA 3'-end processing
